Organism: Homo sapiens
Source: Harmonizome dataset GO Molecular Function Annotations 2015
Set type: molecular function

Genes (108):
RBMS1, SAFB, MEN1, HES5, STAT5B, MECP2, JUND, PAX6, USF1, PCNA, SP3, RFC1, MSH3, IFI16, KLF4, MTERF4, UHRF1, USF2, MACROH2A1, RIGI, EGR1, CEBPG, HLF, MTERF3, CDX2,
HMGB3, PAX4, TP73, AKAP8, STAT1, NR5A1, TARDBP, ZNF148, NEUROG3, YBX1, MTERF1, SMAD3, ZNF638, SATB1, ELK1, SP1, MSH4, RAD51B, KIN, FEN1, JDP2, PURB, TP63, MTERF2, TERF1,
FOSL2, MSH5, TDP1, MSH2, AFF3, JUNB, MSH6, CTNNB1, HES2, HMGB1, FOXD3, TEF, POU3F4, PMS2, FOSB, DDX11, SETMAR, RAD51AP1, SMAD2, PARK7, NTHL1, TDG, PURA, LSM14A, DDX60,
NFIB, EGFR, MRE11, TERF2, NEUROD1, XPC, NFIC, ASCL1, XRCC5, MLH3, FEV, AIM2, TREX1, ZEB1, APTX, NKX2-8, YBX3, ERCC5, NR1H4, PMS1, STRA13, HMGB2, MLH1, PNKP, JUN,
XRCC6, FOS, CRY1, RAD51, ZBTB16, CGGBP1, NFKB1, NEIL3

Gene list: double-stranded dna binding
Interacting selectively and non-covalently with double-stranded DNA. (Gene Ontology, GO_0003690)
Link: http://amigo.geneontology.org/amigo/term/GO:0003690
